# Fc receptor-mediated immune complex endocytosis

Organism: Macaca mulatta
Source: Gene Ontology annotations
Aspect: biological process
Evidence codes: IEA electronic annotation

An endocytosis process mediated by the Fc receptor for the purpose of delivery of antigen-bound immunoglobulin to an intracellular compartment where the antigen can be processed and loaded onto MHC molecules. This process selectively targets antigens for presentation by MHC class II or cross-presentation by MHC class I.

Genes annotated directly (3):
- FCER2 (Fc epsilon receptor II): involved in, IEA
- FCGR3 (Fc gamma receptor III): involved in, IEA
- FCMR (Fc mu receptor): involved in, IEA

Identifier: GO:0160006
Synonyms: antigen-antibody immune complex uptake via Fc receptor; Ig-complexed antigen endocytosis via Fc receptor
Parent terms: is a receptor-mediated endocytosis
